GO term: rhombomere 5 formation
Species: Rattus norvegicus
Database: Gene Ontology annotations
Description: The process that gives rise to rhombomere 5. This process pertains to the initial formation of a structure from unspecified parts. Rhombomeres are transverse segments of the developing rhombencephalon. Rhombomeres are lineage restricted, express different genes from one another, and adopt different developmental fates. Rhombomeres are numbered in anterior to posterior order.
Identifier: GO:0021666
Parent terms: is a rhombomere formation; part of rhombomere 5 morphogenesis
Aspect: biological process
Evidence codes: ISO sequence orthology

Genes annotated directly (1):
- Egr2 (early growth response 2): acts upstream of or within, ISO
